GO term: sphingolipid binding
Species: Macaca mulatta
Database: Gene Ontology annotations
Description: Binding to a sphingolipid, a class of lipids containing the long-chain amine diol sphingosine or a closely related base (a sphingoid).
Identifier: GO:0046625
Parent terms: is a lipid binding
Child terms with annotated genes: glycosphingolipid binding (5); ceramide binding (14)
Aspect: molecular function
Evidence codes: IEA electronic annotation

Genes annotated directly: enables, IEA (4):
CERKL, PLEKHA8, TRAF2, PHB2

Further genes annotated to more specific terms (13):
CD300LF, CERT1, CLIP3, CLN8, CPTP, EPDR1, GLTP, LAPTM4B, PLA2G4A, PLTP, PSAP, RTN4R, VDAC2
